GO term: symbiont-mediated perturbation of host process
Species: Candida albicans SC5314
Database: Gene Ontology annotations
Description: A process in which a symbiont alters or subverts a biological process in its host organism. The host is defined as the larger of the organisms involved in a symbiotic interaction.
Identifier: GO:0044003
Parent terms: is a modulation of process of another organism; is a biological process involved in interaction with host
Child terms with annotated genes: symbiont-mediated perturbation of host defense response (41)
Aspect: biological process
Evidence codes: IMP mutant phenotype

Genes annotated directly (1):
- ALS3 (adhesin ALS3): acts upstream of or within, IMP PMID:38724513

Further genes annotated to more specific terms (41):
ACO1 ADH1 ARP2 BST1 CAP1 CDC19 CMI1 CPH1 CYR1 ECE1 EFG1 ENO1 FBA1 GPR1 HSP70 IMH3 MET6 MP65 NCE103 NMD5 PGK1 PHO84 PRA1 RCA1 RIM101
SAP1 SAP2 SAP3 SAP4 SAP6 SAP9 SCH9 SIR2 SOD4 SOD5 SSB1 SSD1 SSK1 TDH3 TPI1 VPS11
